Organism: Mus musculus
Source: Enrichr library Azimuth 2023
Set type: marker genes of a cell type
Resource: https://azimuth.hubmapconsortium.org/

Genes (9):
Shisa9 Igf1 Oxr1 Synpr Clstn2 Adarb2 Cxcl14 Tafa2 Crh

Set: Mouse Motor Cortex-cross-species cluster-Vip+ GABAergic Neuron 2
